GO term: purine nucleotide transmembrane transporter activity
Species: Rattus norvegicus
Database: Gene Ontology annotations
Description: Enables the transfer of a purine nucleotide, any compound consisting of a purine nucleoside esterified with (ortho)phosphate, from one side of a membrane to the other.
Identifier: GO:0015216
Parent terms: is a nucleotide transmembrane transporter activity
Child terms with annotated genes: adenine nucleotide transmembrane transporter activity (23); guanine nucleotide transmembrane transporter activity (7); purine ribonucleotide transmembrane transporter activity (21); purine nucleotide uniporter activity (1)
Aspect: molecular function
Evidence codes: ISO sequence orthology

Genes annotated directly (2):
- Abcc4 (ATP binding cassette subfamily C member 4): enables, ISO
- Abcc5 (ATP binding cassette subfamily C member 5): enables, ISO

Further genes annotated to more specific terms (24):
- Ankh (ANKH inorganic pyrophosphate transport regulator)
- Lrrc8a (leucine rich repeat containing 8 VRAC subunit A)
- Panx1 (Pannexin 1)
- Psd (pleckstrin and Sec7 domain containing)
- Slc17a9 (solute carrier family 17 member 9)
- Slc19a1 (solute carrier family 19 member 1)
- Slc25a17 (solute carrier family 25 member 17)
- Slc25a23 (solute carrier family 25 member 23)
- Slc25a24 (solute carrier family 25 member 24)
- Slc25a25 (solute carrier family 25 member 25)
- Slc25a31 (solute carrier family 25 member 31)
- Slc25a4 (solute carrier family 25 member 4)
- Slc25a41 (solute carrier family 25, member 41)
- Slc25a42 (solute carrier family 25, member 42)
- Slc25a47 (solute carrier family 25, member 47)
- Slc25a5 (solute carrier family 25 member 5)
- Slc25a51 (solute carrier family 25, member 51)
- Slc25a51l1 (solute carrier family 25, member 51 like 1)
- Slc25a52 (solute carrier family 25, member 52)
- Slc25a5l1 (solute carrier family 25 member 5 like 1)
- Slc35b1 (solute carrier family 35, member B1)
- Slc35b2 (solute carrier family 35 member B2)
- Slc35b3 (solute carrier family 35 member B3)
- Slc46a2 (solute carrier family 46, member 2)
